4 iron, 4 sulfur cluster binding
Bos taurus, Gene Ontology annotations

Binding to a 4 iron, 4 sulfur (4Fe-4S) cluster; this cluster consists of four iron atoms, with the inorganic sulfur atoms found between the irons and acting as bridging ligands.

Identifier: GO:0051539
Synonyms: 4 Fe 4 S cluster binding; 4 iron, 4 sulphur cluster binding; 4Fe-4S cluster binding; iron-sulfur cluster 4Fe-4S binding; iron-sulphur cluster 4Fe-4S binding; tetrairon tetrasulfide cluster binding
Parent terms: is a iron-sulfur cluster binding
Aspect: molecular function
Evidence codes: IBA biological aspect of ancestor; IDA direct assay; IEA electronic annotation; ISS sequence or structural similarity

Genes annotated directly (10):
- ACO1 (aconitase 1): enables, IDA PMID:1281544; IDA PMID:1334546; IEA; ISS; 1 more
- ACO2 (aconitase 2): enables, IDA PMID:1334546; IEA; IBA
- DPH1 (diphthamide biosynthesis 1): enables, ISS
- DPH2 (diphthamide biosynthesis 2): enables, ISS
- EXO5 (exonuclease 5): enables, ISS; IEA
- IREB2 (iron responsive element binding protein 2): enables, IBA
- ISCA2 (iron-sulfur cluster assembly 2): enables, IBA
- RSAD1 (radical S-adenosyl methionine domain containing 1): enables, IEA; IBA
- RSAD2 (radical S-adenosyl methionine domain containing 2): enables, ISS; IBA; IEA
- SDHB (succinate dehydrogenase complex iron sulfur subunit B): enables, ISS

Genes annotated directly: enables, IEA (16):
PRIM2, POLR3F, CDKAL1, NDUFS7, MUTYH, NDUFS8, MOCS1, NTHL1, NDUFV1, CDK5RAP1, LIAS, NUBP1, METTL17, RTEL1, TYW1, NUBP2
